Relations of Homo sapiens P3H2 in curated interaction databases, through Pathway Commons

P3H2 interacts with ALX3 (IntAct/BioGRID) [PMID 28514442, 33961781]; ATM (IntAct/BioGRID) [PMID 26496610]; BGLAP (BioGRID) [PMID 33961781]; CCNA2 (IntAct/BioGRID) [PMID 26496610]; COLQ (IntAct/BioGRID) [PMID 28514442, 33961781]; CPSF6 (BioGRID) [PMID 33961781]; EDA (IntAct/BioGRID) [PMID 26186194, 28514442, 33961781]; FEZF1 (BioGRID) [PMID 33961781]; GAS2L2 (BioGRID) [PMID 33961781]; HK1 (BioGRID) [PMID 31536960]; KRBA1 (IntAct/BioGRID) [PMID 28514442, 33961781]; MYH13 (IntAct/BioGRID) [PMID 26496610]; NUDT21 (IntAct/BioGRID) [PMID 26496610]; PRKN (BioGRID) [PMID 35256949]; PRNP (BioGRID) [PMID 36543142]; RBMX (IntAct/BioGRID) [PMID 26186194, 28514442, 33961781]; RNPS1 (IntAct/BioGRID) [PMID 26496610]; SNX27 (BioGRID) [PMID 34315543]; TGOLN2 (BioGRID) [PMID 35696571]; THAP3 (BioGRID) [PMID 33961781]; TP53 (BioGRID) [PMID 32807901]; TSC22D4 (BioGRID) [PMID 33961781]; ZIC2 (BioGRID) [PMID 33961781]; ZNF219 (IntAct/BioGRID) [PMID 26186194, 28514442, 33961781]; ZNF232 (IntAct/BioGRID) [PMID 28514442, 33961781].
P3H2 interacts with ZNF74 (BioGRID) [PMID 33961781].